positive regulation of cardiac muscle cell proliferation
Rattus norvegicus, Gene Ontology annotations

Any process that activates or increases the frequency, rate or extent of cardiac muscle cell proliferation.

Identifier: GO:0060045
Parent terms: is a positive regulation of cell population proliferation; is a positive regulation of cardiac muscle tissue growth; is a regulation of cardiac muscle cell proliferation
Regulates: positively regulates cardiac muscle cell proliferation
Aspect: biological process
Evidence codes: IDA direct assay; IEA electronic annotation; IMP mutant phenotype; ISO sequence orthology; ISS sequence or structural similarity

Genes annotated directly (18):
- Mef2c (myocyte enhancer factor 2C): involved in, ISS; ISO
- Mir494 (microRNA 494): involved in, IDA PMID:30783439
- Mir204 (microRNA 204): involved in, IDA (acts on population of fetal cardiomyocyte; acts on population of cardiac muscle cell) PMID:26298346
- Mir495 (microRNA 495): involved in, IDA (acts on population of fetal cardiomyocyte) PMID:26240138
- Mir199a2 (microRNA 199a-2): involved in, IDA (results in division of fetal cardiomyocyte) PMID:23222520
- Ncam1 (neural cell adhesion molecule 1): involved in, IMP PMID:19853610
- Fgf2 (fibroblast growth factor 2): involved in, IDA PMID:8603495; IEA; ISO
- Mir222 (microRNA 222): involved in, IMP PMID:25863248
- Erbb4 (erb-b2 receptor tyrosine kinase 4): involved in, ISS; ISO
- Ccnd2 (cyclin D2): involved in, IDA PMID:27302109
- Tbx1 (T-box transcription factor 1): involved in, IMP PMID:31982878
- Mir210 (microRNA 210): involved in, IDA PMID:28948298
- Mapk1 (mitogen activated protein kinase 1): involved in, IMP PMID:26884868
- H19 (H19 imprinted maternally expressed transcript): involved in, IMP PMID:27318893
- Fgfr1 (Fibroblast growth factor receptor 1): acts upstream of or within, ISO | involved in, IMP PMID:18275970; IEA
- Cdk1 (cyclin-dependent kinase 1): involved in, IMP PMID:15253691
- Ccnb1 (cyclin B1): involved in, IDA PMID:15253691
- Mir410 (microRNA 410): involved in, IDA (acts on population of fetal cardiomyocyte) PMID:26240138

Genes annotated directly: acts upstream of or within, ISO (9):
Gata6 Fgf9 Hey2 Gata4 Mapk14 Wnt2 Fgfr2 Tbx5 Asz1

Genes annotated directly: involved in, IEA; ISO (8):
Bmp10, Bmpr1a, Gli1, Notch1, Pim1, Tbx2, Tbx20, Zfpm2

Genes annotated directly: involved in, ISO (4):
- Nrg1 (neuregulin 1)
- Rbpj (recombination signal binding protein for immunoglobulin kappa J region)
- Tgfbr3 (transforming growth factor beta receptor 3)
- Yap1 (Yes1 associated transcriptional regulator)
